microRNA set: Molecules associated with elastic fibres
Species: Homo sapiens
Database: miEAA, miRPathDB Reactome mature

microRNAs (3):
hsa-miR-29b-3p hsa-miR-422a hsa-miR-590-5p
